Organism: Homo sapiens
Source: Harmonizome dataset GeneRIF Biological Term Annotations
Set type: biological term
Association: gene-biological term associations from literature-supported statements describing functions of genes
Measurement: association by literature curation

Genes (26):
- ADRB2 (adrenoceptor beta 2)
- AKT1 (AKT serine/threonine kinase 1)
- BAG1 (BAG cochaperone 1)
- BEST1 (bestrophin 1)
- BRAF (B-Raf proto-oncogene, serine/threonine kinase)
- CBY1 (chibby 1, beta catenin antagonist)
- CDKN1B (cyclin dependent kinase inhibitor 1B)
- CDKN2A (cyclin dependent kinase inhibitor 2A)
- CTNNB1 (catenin beta 1)
- ELAVL1 (ELAV like RNA binding protein 1)
- EZR (ezrin)
- GRN (granulin precursor)
- HMGB1 (high mobility group box 1)
- IYD (iodotyrosine deiodinase)
- KRT19 (keratin 19)
- NCOA3 (nuclear receptor coactivator 3)
- NEUROD1 (neuronal differentiation 1)
- NEUROG3 (neurogenin 3)
- NFKBIA (NFKB inhibitor alpha)
- PPARG (peroxisome proliferator activated receptor gamma)
- PRKAA1 (protein kinase AMP-activated catalytic subunit alpha 1)
- PRKAA2 (protein kinase AMP-activated catalytic subunit alpha 2)
- RIGI (RNA sensor RIG-I)
- TARDBP (TAR DNA binding protein)
- TLR2 (toll like receptor 2)
- VPS29 (VPS29 retromer complex component)

Gene set: cytoplasmatic
